Gene-disease associations from all sources, text mining included, DisGeNET
Organism: Homo sapiens

VLDL cholesterol measurement: ZPR1, DSCAML1, HAPLN4
VON HIPPEL-LINDAU SYNDROME, MODIFIER OF: CCND1
VON WILLEBRAND DISEASE, TYPE 1, SUSCEPTIBILITY TO: VWF
VON WILLEBRAND FACTOR VICENZA PHENOTYPE: VWF
Vaccine associated paralytic poliomyelitis: BTK, CHAT, NM
Vacuolar myelopathy: MBP, IL1A, IL10, TNF
Vagal autonomic bradycardia: HTR7
Vaginal Diseases: ACKR1, CXCL8
Vaginal Dryness, CTCAE 3.0: TP63
Vaginal Dryness, CTCAE 5.0: TP63
Vaginal Leiomyoma: HMGA2
Vaginal Yeast Infections: LTF
Vaginal clear cell adenocarcinoma: TP53
Vaginal dryness: TP63
Vaginal intraepithelial neoplasia grade 1: CDKN2A, CLDN5
Vaginal intraepithelial neoplasia grade 2: CLDN5, BHLHE40, DELEC1, PDXP
Vaginal neoplasia: CDKN2A, H3P10
Vaginal septum: CYP19A1, LEP
Vaginal yeast: MBD2
Valgus hand deformity: GDF5
Valinemia: BCAT2
Valve anomalies: FOXC1, NOTCH1, FSTL1, ADAMTS10
Valvular cardiomyopathy: NT5E
Valvular sclerosis: NTF3
Van Buchem disease type 2: LRP5
Van Maldergem Wetzburger Verloes syndrome: FAT4, DCHS1, CD36, FAT1
Van der Woude syndrome 2: GRHL3, IRF6
Vanishing twin syndrome: AGRP, ARTN
Variably protease sensitive prionopathy: PRNP
Varicella, Severe Recurrent: CYBB, IL2RG
Varicose veins of lower extremity: F3, MYH9, CCL2, SLC2A9
Variola major: MKRN3
Varioliform gastritis: PEBP1, TXNDC5
Varus deformity of humeral neck: GNPTAB
Vasa Previa: AFP
Vascular Cell Adhesion Molecule 1 Measurement: GLT8D2
Vascular Dementia, Acute Onset: SDHAF1
Vascular Endothelial Growth Factor Receptor 2 Measurement: KDR
Vascular Malformation, Primary Intraosseous: ELMO2
Vascular Remodeling: ACVRL1, AGT, CXCR2
